# MP_OBESE

Organism: Mus musculus
Source: MSigDB 2026.2.Mm, Mammalian Phenotype Ontology

a status with body weight that is grossly above the average, acceptable or desirable weight, usually due to accumulation of excess fat tissue in the body

Members (96):
a, Acan, Adcy3, Aida, Alkbh7, Alms1, Amfr, Angptl6, Ankrd26, B3gnt5, Bbip1, Bbs1, Bbs10, Bbs12, Bbs2, Bbs4, Bbs5, Bbs7, Bdnf, Brd2, Brs3, C1qtnf9, C2cd5, Ceacam2, Cep19,
Ces1g, Cpe, Crtc1, Cspg4, Ctf1, Cyp19a1, Dnmt3a, Esr1, Fen1, Fshr, Ghr, Ghrhr, Gm26330, Gnas, Gnrh1, Gpr12, Gpr45, Gpr61, Hdc, Hoxc10, Il6, Irs2, Kdm3a, Ksr2, Ldlr,
Lep, Lepr, Lztfl1, Magel2, Mc3r, Mc4r, Mecp2, Mkks, Mrap2, Myt1l, Ncoa1, Neil1, Neu2, Nhlh2, Nmu, Npy1r, Npy5r, Otp, Pcsk1, Pex11a, Plekhn1, Plscr3, Pnliprp1, Pomc, Ppp1r3a,
Ppp2r5c, Prlh, Ptcd1, Ptpn13, Pyy, Rai1, Rb1, Selenom, Sim1, Sqstm1, Stat5b, Terf2ip, Thra, Tlr5, Trappc9, Ttc8, Tub, Tyk2, Wdr11, Wdtc1, Zeb1

Exact source: MP:0001261
